Phenotype: adult thoracic segment
Species: Drosophila melanogaster
Database: FlyBase phenotype annotations (phenotypic class, or the anatomical structure affected)
Description: Any thoracic segment of the adult.
Identifier: FBbt:00003019
Parent terms: is a thoracic segment; is a adult segment; part of adult thorax
Child terms with annotated genes: adult prothoracic segment (125); adult mesothoracic segment (1455); adult metathoracic segment (123); leg (357); adult leg nerve (1); adult thoracic segment anterior compartment (2); adult thoracic segment posterior compartment (1)
Further genes annotated only to more specific terms: 1545

Genes whose perturbation gives this phenotype (2):
- ph-d (polyhomeotic distal): ph-d<501> PMID:2890438
- Iswi (Imitation SWI): Iswi<2> (somatic clone) PMID:10882076
